Organism: Macaca mulatta
Source: Gene Ontology annotations
Aspect: biological process
Evidence codes: IBA biological aspect of ancestor; IEA electronic annotation

Genes annotated directly (3):
- CORO1C (coronin 1C): involved in, IEA; IBA
- PHACTR4 (phosphatase and actin regulator 4): involved in, IEA; IBA
- SOX10 (SRY-box transcription factor 10): involved in, IBA; IEA

Genes annotated directly: involved in, IEA (5):
FN1, SOX8, HTR2B, GFAP, ERBB4

Genes annotated directly: involved in, IBA (4):
- SEMA3D (semaphorin 3D)
- NRP1 (neuropilin 1)
- RADIL (Rap associating with DIL domain)
- SEMA3C (semaphorin 3C)

Further genes annotated to more specific terms (9):
SEMA3F, PITX2, EDN1, NRP2, EDNRA, PHOX2B, FOLR1, SEMA3A, CDC42

GO term: neural crest cell migration
The characteristic movement of cells from the dorsal ridge of the neural tube to a variety of locations in a vertebrate embryo.
Identifier: GO:0001755
Parent terms: is a mesenchymal cell migration; part of neural crest cell development
Child terms with annotated genes: neural crest cell migration involved in heart formation (1); cardiac neural crest cell migration involved in outflow tract morphogenesis (5); trunk neural crest cell migration (2); neural crest cell migration involved in autonomic nervous system development (5)
